# protoheme IX farnesyltransferase activity

Organism: Candida tropicalis MYA-3404
Source: Gene Ontology annotations
Aspect: molecular function
Evidence codes: IEA electronic annotation

Catalysis of the reaction: protoheme IX + (2E,6E)-farnesyl diphosphate + H2O = heme O + diphosphate.

Genes annotated directly (1):
- CTRG_05324 (protoheme IX farnesyltransferase): enables, IEA

Identifier: GO:0008495
Synonyms: haem O synthase activity; heme A:farnesyltransferase activity; heme O synthase activity; protohaem IX farnesyltransferase activity
Parent terms: is a prenyltransferase activity
